# ABarapppppa

Organism: Caenorhabditis elegans
Source: Alliance of Genome Resources curated wild-type expression

embryonic cell

Genes expressed here (2):
- elt-6 (Transcription factor elt-6): (Nematoda Life Stage, in situ reporter) PMID:11532911
- egl-18 (Putative transcription factor egl-18): (Nematoda Life Stage, in situ reporter) PMID:11532911

Identifier: WBbt:0006203
Parent terms: is a embryonic cell
